Organism: Homo sapiens
Source: DisGeNET, all sources
Class: Disease or Syndrome

Score 0.1 to 0.3 (31):
KIF1B, TRPV4, DCTN1, DLST, EMD, FH, FHL1, LMNA, MAX, MDH2, ATXN3, MYCN, PMP22, RET, SDHA, SDHB, SDHC, SDHD, VHL, SLC25A11, MFN2, DKK1, SYNE2, TRIM2, SYNE1,
SETBP1, SDHAF2, TMEM127, SLC5A7, TMEM43, SLC52A3

Score below 0.1, mostly text-mined (11):
- GDAP1 (ganglioside induced differentiation associated protein 1)
- SOD1 (superoxide dismutase 1)
- IGFALS (insulin like growth factor binding protein acid labile subunit)
- MUSK (muscle associated receptor tyrosine kinase)
- MTMR2 (myotubularin related protein 2)
- MAD2L1BP (MAD2L1 binding protein)
- MATR3 (matrin 3)
- TUBB3 (tubulin beta 3 class III)
- SEPTIN9 (septin 9)
- FOXP1 (forkhead box P1)
- DOK7 (docking protein 7)

Disease: Vocal Cord Paralysis
UMLS: C0042928
